Organism: Mus musculus
Source: TFLink, small- and large-scale evidence

Targets (2529):
1500011B03Rik 1700064H15Rik 1700069L16Rik 1700109H08Rik 1810024B03Rik 2310022A10Rik 2810021J22Rik 2810408A11Rik 3110070M22Rik 4833439L19Rik 4921504E06Rik 4931429L15Rik 4933427D14Rik 4933430I17Rik 8030474K03Rik A630001G21Rik A730049H05Rik Aamdc Aars1 Aars2 Abca2 Abcb8 Abcd4 Abcg2 Abr
Abt1 Abtb1 Acad11 Acad12 Acap3 Acat1 Acbd4 Acbd6 Ache Ackr4 Acmsd Acot6 Acp6 Acsf3 Actb Actg1 Actn1 Actr10 Adad2 Adam11 Adamts17 Adamtsl1 Adamtsl4 Adar Adgrb3
Adgrl1 Adnp Ado Adprs Adra1d Adrm1 Adsl Aebp2 Aen Aff1 Afg2a Afp Agbl3 Agbl5 Agfg1 Agfg2 Ago1 Ago2 Agpat5 Ahcyl2 Aimp1 Aipl1 Ajm1 Ak2 Ak4
Ak6 Akap7 Akip1 Aknad1 Akr1a1 Akt3 Aldh16a1 Aldh18a1 Aldh1a2 Aldh3b1 Alg10 Alg2 Alg5 Alkbh2 Alkbh3 Alms1 Aloxe3 Alyref Ambra1 Anapc11 Anapc16 Anapc7 Ang Ang2 Angpt2
Ankmy1 Ankrd12 Ankrd13c Ankrd17 Ankrd26 Ankrd33 Ankrd40 Ankrd46 Anp32e Anxa2r2 Anxa5 Aox1 Ap1ar Ap1m1 Ap4b1 Ap4e1 Ap5s1 Apba1 Apbb2 Api5 Apol7a App Aqp9 Aqr Arf1
Arhgap1 Arhgap11a Arhgap22 Arhgap28 Arhgap35 Arhgap6 Arhgdia Arhgef1 Arhgef2 Arid1a Arid3a Arid5b Ark2c Ark2n Arl14ep Arl8b Armcx3 Arpc3 Arpc4 Arrdc3 Asb4 Asb6 Asgr1 Asic5 Aspa
Astl Atf7ip Atf7ip2 Atg101 Atl3 Atp2b1 Atp2b4 Atp5mc2 Atp5mg Atp5mj Atp5pb Atp6v1d Atp6v1g2 Atp7a Atp9a Atpaf2 Atr Atxn1l Atxn2l Atxn3 Atxn7l3b AU040320 Aurka Axin2 Azi2
B3glct B4galt7 B4gat1 Bag2 Bag5 Banf1 Banp Bap1 Basp1 Baz1b BB014433 Bbc3 BC049762 BC051142 Bcap29 Bckdha Bcl2l14 Bcl6 Bcl6b Bcl9l Bcs1l Bdh2 Becn1 Best1 Bfsp1
Bglap3 Bhlhe40 Bhlhe41 Birc3 Blcap Blmh Bloc1s4 Bloc1s5 Bloc1s6 Bmp2k Bmyc Bnc2 Bnip3 Bod1l Boll Borcs5 Borcs6 Bpnt1 Braf Brd7 Brdt Brf2 Brip1 Brix1 Brme1
Brpf1 Brsk1 Btbd18 Btbd8 Btbd9 Btnl1 Bub1 Bud31 Bysl C1qbp C1qtnf1 C1ra C2cd3 C2cd4b C2cd5 Cab39 Cabin1 Cacna1a Cacna1s Cacnb2 Cadps Cald1 Calm1 Calm2 Calm3
Calr Calr3 Camkmt Cap1 Capn8 Carf Caskin2 Casp4 Casz1 Catip Catsperg1 Cbfb Cbl Cby3 Cc2d1a Cc2d2a Ccar2 Ccdc107 Ccdc122 Ccdc141 Ccdc146 Ccdc158 Ccdc167 Ccdc170 Ccdc174
Ccdc192 Ccdc38 Ccdc59 Ccdc63 Ccdc71 Ccdc73 Ccdc80 Ccdc83 Ccdc9 Ccdc90b Ccdc91 Ccin Ccl2 Ccm2 Ccn1 Ccn2 Ccnc Ccng2 Ccnt1 Ccny Cct4 Ccz1 Cd209d Cd24a Cd274
Cd47 Cd63 Cd82 Cdc14a Cdc16 Cdc20 Cdca5 Cdca7 Cdh23 Cdhr4 Cdin1 Cdipt Cdiptos Cdk15 Cdk17 Cdk5rap2 Cdkn1a Cdkn1b Cdo1 Cebpa Celsr1 Cenpb Cenpk Cenpn Cenpo
Cenpp Cenps Cenpt Cenpu Cenpw Cep104 Cep120 Cep135 Cep164 Cep170 Cep295 Cep41 Cep57l1 Cep76 Cerk Ces1a Cetn3 Cfap206 Cfap210 Cfap251 Cfap299 Cfap46 Cfap54 Cfap57 Cfdp1
Cfh Cgnl1 Chadl Champ1 Chchd2 Chchd3 Chd2 Chd3 Chd9 Chek2 Chp1 Ciao2a Ciao3 Ciart Cipc Cirbp Cited2 Ciz1 Ckap5 Clasp1 Clca4b Clcn3 Clcn4 Cldn34c1 Clhc1
Clip4 Clk4 Clns1a Clptm1l Cltc Clu Cmah Cmc1 Cmc2 Cmpk1 Cmss1 Cmtm6 Cmtr2 Cmya5 CN725425 Cnep1r1 Cnnm2 Cnnm3 Cnot10 Cnot4 Cnot8 Cnot9 Cnppd1 Cnpy4 Cnst
Cntd1 Cntln Cntn2 Cntrl Coa3 Coa8 Cog1 Cog2 Cog7 Cog8 Coil Col11a2 Col26a1 Col27a1 Col28a1 Col3a1 Col6a2 Commd2 Cop1 Copg1 Cops5 Cops7a Cops7b Cops8 Copz1
Coq4 Coq5 Coro1c Cox5a Cox7a2 Cox7a2l Coxfa4 Cp Cpa2 Cped1 Cpne5 Cpne8 Cpsf1 Cpsf4 Cpsf6 Cr1l Crbn Creb1 Crebl2 Crem Crip1 Crlf2 Crls1 Crybb3 Crybg1
Crygf Cryzl2 Csgalnact1 Csk Csmd3 Csnk1d Csnk1e Csnk2a1 Cspp1 Csrp1 Cstdc2 Cstf2t Ctc1 Ctdsp1 Ctnna3 Cttn Cuedc2 Cul4a Cwc27 Cwf19l1 Cwf19l2 Cxxc1 Cyb5r4 Cycs Cyp1b1
Cyp21a1 Cyp46a1 Cyth3 D1Pas1 Dact2 Dact3 Dagla Dbn1 Dbp Dbt Dcaf10 Dcaf13 Dcdc2c Dclre1b Dcp1b Dcps Dcst1 Dctn1 Dctn2 Dctn5 Dctn6 Dctpp1 Ddb2 Ddhd2 Ddx1
Ddx17 Ddx18 Ddx19a Ddx20 Ddx39b Ddx4 Ddx46 Ddx52 Dedd Def8 Dennd1b Dennd4c Dennd6b Denr Det1 Dffb Dgat2 Dgcr6 Dgkd Dhodh Dhrs13 Dhrs7b Dhx30 Dhx33 Dhx36
Dhx38 Dhx40 Dhx8 Diaph3 Dido1 Dip2b Disp2 Dlc1 Dlg1 Dlgap5 Dmac2 Dmp1 Dmrtb1 Dmrtc2 Dnaaf10 Dnaaf19 Dnaaf6 Dnah10 Dnajb9 Dnajc11 Dnajc15 Dnajc16 Dnajc2 Dnajc7 Dnajc8
Dner Dnm1 Dnm3 Dnmt3a Dnttip2 Dop1a Dph1 Dph6 Dph7 Dpp8 Dppa5a Dpy19l4 Dram1 Drc2 Drg2 Dtx4 Dus1l Dusp12 Dusp13 Dusp7 Dux Dync1li2 E2f6 Ebna1bp2 Ecd
Eci1 Eci2 Ect2l Edc3 Eddm13 Edn1 Edrf1 Eef1akmt2 Eef1akmt3 Eef1b2 Eef2k Eeig2 Efcab6 Efemp2 Efna1 Eftud2 Egr2 Ehbp1 Ehd1 Ehmt1 Eid1 Eid2b Eif1ad Eif1b Eif2ak1
Eif2b3 Eif2s1 Eif2s3x Eif2s3y Eif3f Eif3g Eif3j2 Eif4a1 Eif4a2 Eif4enif1 Eif5a2 Elmo1 Elob Elovl4 Elp6 Emc1 Emc3 Eno1 Enoph1 Entpd1 Epb41l4b Ephb1 Ephb3 Epn1 Eps15
Erap1 Ercc1 Ercc2 Ercc4 Ercc6 Erg Erh Eri3 Erlin2 Esco1 Esr2 Esrra Ess2 Esyt2 Etv5 Etv6 Evx2 Exd1 Exo1 Exo5 Exoc2 Exosc3 Exosc4 Exosc5 Exosc8
Ext2 Ezh2 Faap20 Fabp12 Faf1 Fahd2a Fam107b Fam131b Fam133b Fam149b Fam168b Fam171a1 Fam178b Fam184a Fam185a Fam217b Fam234a Fam3c Fam47e Fam50b Fam53c Fam8a1 Fancc Fancd2 Fancl
Farsb Fastkd2 Fastkd5 Fblim1 Fbp2 Fbxo17 Fbxo33 Fbxo34 Fbxo36 Fbxo40 Fbxo47 Fbxo48 Fbxo5 Fbxw8 Fem1a Fen1 Ferry3 Fez1 Fgd5 Fgf7 Fh1 Fhip2a Fiz1 Fkbp6 Flcn
Flnb Flrt3 Flt3l Flvcr1 Fmc1 Fmnl3 Fnbp1 Fnbp1l Fndc1 Fndc3a Fndc7 Fnip2 Fnta Fntb Fos Fosl2 Foxa3 Foxc2 Foxd2 Foxj2 Foxj3 Foxk1 Foxn2 Foxp2 Fpgt
Fra10ac1 Frg1 Frg2f1 Frs3 Fstl1 Fubp1 Fuca1 Fxyd3 Fyn Fzd2 Fzd3 Gaa Gab2 Gadd45b Gak Gale Galnt10 Galnt11 Galnt6 Ganc Gap43 Gar1 Garin1a Garre1 Gas2
Gas2l1 Gask1b Gba1 Gbp2 Gbp4 Gbp8 Gcdh Gck Gdf5 Gdpd1 Gemin7 Gen1 Get1 Gfm1 Gga1 Ghr Gid4 Gins3 Gipc2 Gli1 Glis3 Glmp Glra1 Gls Glt6d2
Gm10190 Gm10549 Gm10715 Gm10717 Gm10718 Gm10719 Gm10720 Gm10722 Gm10801 Gm10999 Gm11042 Gm11168 Gm14325 Gm17651 Gm20390 Gm20458 Gm20517 Gm20662 Gm20715 Gm21738 Gm21836 Gm21981 Gm26938 Gm28044 Gm42878
Gm43720 Gm4861 Gm5444 Gm5447 Gm8113 Gm9776 Gnat1 Gnaz Gne Gnl1 Golim4 Gon4l Gorab Gorasp2 Gosr1 Got2 Gpatch4 Gpbp1 Gpc2 Gpc3 Gpcpd1 Gpr157 Gpr176 Gpr180 Gpr19
Gpx8 Gramd4 Grb10 Grpel2 Gsto2 Gstz1 Gtf2e2 Gtf2f2 Gtf2h2 Gtf2h4 Gtf2i Gtf2ird1 Gtf2ird2 Gtf3c3 Gtpbp10 Gtpbp2 Gtsf1 Guf1 Guk1 H1f7 H2-T24 H2ac11 H2ac12 H2ac13 H2ac22
H2ac23 H2ac4 H2ac6 H2ac7 H2ac8 H2ax H2bc12 H2bc18 H2bc22 H2bc4 H3-3a H3c2 H4c1 Hacd2 Hadha Hadhb Hapln2 Haspin Haus4 Hcfc1 Hdac1 Hdac9 Hddc3 Hdgf Hdhd2
Hdlbp Heatr3 Heatr5a Heatr6 Hectd3 Helb Hemk1 Henmt1 Herc2 Herc3 Hes1 Hexa Hfe Hhat Hif1an Hist1h2ap Hjurp Hlcs Hmg20b Hmga1 Hmgb1 Hmgcs1 Hmgn2 Hmox2 Hnrnpdl
Hnrnpf Hnrnpm Hoga1 Homer1 Homer3 Homez Hook2 Hormad1 Hormad2 Hoxa11 Hoxa5 Hoxa7 Hoxb5 Hoxb6 Hoxc5 Hoxd1 Hoxd8 Hps1 Hps4 Hps6 Hrct1 Hrob Hs1bp3 Hscb Hsd17b14
Hsf2bp Hsf5 Hsp90aa1 Hspa4l Hspa9 Hspb6 Hspd1 Hspe1 Htr1a Htra1 Htra3 Hyal2 Hycc2 Ica1 Ice1 Idh1 Ifi47 Ifitm6 Ifrd2 Ift122 Ift46 Ift56 Ift70a1 Iftap Igf2r
Igfbp3 Ighmbp2 Igsf11 Igsf6 Igsf9 Ikbke Il13ra2 Il21r Il6ra Ilf2 Ilk Ilrun Ing4 Ino80 Inpp5f Insig1 Insr Ints1 Ints10 Ints14 Ints4 Ipp Iqcg Iqgap2 Iqsec1
Irag2 Irak3 Irak4 Irs1 Iscu Islr2 Itga8 Itga9 Itgal Itgb5 Itm2b Itpa Itpk1 Itprip Izumo2 Jagn1 Jarid2 Josd2 Jrk Kansl3 Kat14 Kat6b Kat7 Katnbl1 Kbtbd12
Kbtbd6 Kcna3 Kcna7 Kcng3 Kcnk2 Kctd1 Kctd12 Kctd15 Kctd18 Kctd21 Kdelr1 Kdm1a Kdm3a Kdm3b Kdm5a Kdm8 Kif1b Kif21a Kif22 Kif24 Kifc1 Kifc5b Kirrel1 Kiz Klc4
Klf11 Klf3 Klhdc10 Klhdc4 Klhdc8b Klhl13 Klhl17 Klhl20 Klhl22 Klhl35 Klhl8 Kmt2a Kmt5b Knl1 Kntc1 Kpna6 Kras Krcc1 Krt80 Krtap1-5 Krtap12-21 Krtap4-25 Krtcap2 Lacc1 Lamb2
Lamp1 Large2 Larp1 Lasp1 Lcmt2 Ldah Lef1 Lekr1 Lemd1 Leprot Letm2 Letmd1 Lgi4 Lgr6 Lhcgr Lhpp Lias Lin7c Lingo1 Lipe Litafd Lmnb1 Lox Lpar6 Lpin1
Lrg1 Lrif1 Lrig2 Lrp11 Lrr1 Lrrc10b Lrrc27 Lrrc40 Lrrc41 Lrrc49 Lrrc59 Lrrc66 Lrriq3 Lrrk1 Lsg1 Lsm11 Lsm5 Lsp1 Lsr Lta4h Ltbp2 Lum Lurap1l Lypd4 Lyrm4
Lyrm9 Lyzl6 Lzic M6pr Mad1l1 Mael Maff Mafg Magi1 Magohb Maip1 Majin Mak Malt1 Man1a2 Man1b1 Man2b2 Manba Manbal Map1lc3a Map1lc3b Map3k15 Map3k7cl Map7d1 Mapda
Mapk6 Mapk7 Mapkap1 Mapkapk5 Marcks Mars1 Marveld3 Mast2 Matk Mbd2 Mbnl1 Mbtps2 Mc1r Mc5r Mcc Mccc1 Mccc2 Mcph1 Mcts2 Mdc1 Mdh1b Mdn1 Mdp1 Med12l Med13
Med16 Med20 Med31 Med4 Megf10 Megf8 Mei1 Meioc Meiosin Meox1 Mepce Mertk Mest Metap2 Mettl1 Mettl13 Mettl18 Mettl2 Mettl21a Mettl25 Mettl26 Mettl8 Mettl9 Mff Mfn2
Mfsd1 Mga Mgarp Mgat5b Mgme1 Mgrn1 Mia2 Micu2 Mid1 Mien1 Mif4gd Miga1 Mipep Mis18bp1 Mki67 Mkks Mkrn2 Mkrn3 Mlf1 Mlf2 Mlh3 Mllt1 Mllt3 Mlst8 Mmaa
Mmadhc Mme Mmp17 Mnat1 Mnt Morc2a Morc3 Morf4l2 Mpc1 Mplkip Mpzl3 Mrc2 Mrgbp Mrnip Mro Mroh7 Mrpl1 Mrpl11 Mrpl12 Mrpl16 Mrpl2 Mrpl21 Mrpl3 Mrpl33 Mrpl34
Mrpl39 Mrpl44 Mrpl53 Mrps10 Mrps15 Mrps2 Mrps23 Mrps33 Mrps5 Mrs2 Mrto4 Msh4 Msl3l2 Msmb Msrb3 Mtch2 Mtcl2 Mtdh Mterf1a Mterf1b Mtf2 Mtfr1 Mtg1 Mtif3 Mtmr10
Mtmr2 Mtmr6 Mtnr1a Mtpap Mtres1 Mtus2 Mtx2 Muc1 Mus81 Mvk Myef2 Myh7b Myl6 Mynn Myo10 Myo18a Myo7a Myrf N4bp2l2 Nab1 Nab2 Nabp2 Nacc1 Nagpa Naif1
Nans Nap1l5 Nat10 Nat8f2 Nav1 Nav3 Nbea Ncam1 Ncbp3 Ncf4 Nckap5 Ncmap Ndor1 Ndufa13 Ndufa3 Ndufa6 Ndufab1 Ndufaf3 Ndufaf4 Ndufb3 Ndufb5 Ndufb7 Ndufc1 Ndufs1 Ndufs7
Nebl Necap2 Nectin2 Nek4 Nemp1 Nemp2 Neurl4 Nf2 Nfkb2 Nfkbil1 Nhlrc1 Nhlrc3 Nifk Ninj2 Nip7 Nipsnap2 Nkapd1 Nkiras2 Nle1 Nlrx1 Nmbr Nme1 Nme6 Nmi Nmnat1
Nnat Nnmt Nob1 Noc2l Noc3l Nol12 Nol4l Nol7 Nol8 Nol9 Nomo1 Nop58 Nopchap1 Npas2 Npepl1 Npl Npr1 Nptx2 Nr1d1 Nr1h2 Nr2c1 Nr2f1 Nr6a1 Nras Nrde2
Nrep Nrg2 Nrip1 Nsd3 Nsfl1c Nsl1 Nsmce4a Nsun2 Nsun3 Nt5m Ntrk2 Nuak1 Nubpl Nucks1 Nucleolin Nudcd1 Nudt13 Nudt17 Nudt6 Nudt9 Nuf2 Nup205 Nup37 Nup62cl Nup85
Nup93 Nus1 Nxph3 Oasl1 Oasl2 Obi1 Ocel1 Ocrl Odad1 Odad3 Odf2l Ogfod2 Ogfr Ogn Opa1 Opn1sw Oprk1 Or4x6 Or8u8 Orc1 Osbpl1a Osbpl5 Oser1 Ostc Otop2
Otor Otub2 Otud3 Ovca2 Oxr1 Oxsm Oxtr Pabpc4 Pacsin2 Pafah2 Pag1 Paics Pak4 Palb2 Pank3 Papolb Park7 Parl Parp11 Parp12 Parp2 Parp3 Parpbp Pars2 Patl1
Patl2 Paxbp1 Pbk Pbx3 Pcbp1 Pcbp2 Pcdh1 Pcdh12 Pcdhb16 Pcdhga11 Pcdhgc3 Pcm1 Pcnx2 Pcp4 Pcsk7 Pcyt1b Pdap1 Pdcd4 Pdcd5 Pdcd7 Pde4a Pde4b Pde4d Pde5a Pde8a
Pdgfra Pdia6 Pdrg1 Pds5a Pds5b Pdxdc1 Pdzd7 Pdzd9 Pdzrn3 Peak1 Pear1 Pemt Pepf Per2 Pes1 Pet117 Pex1 Pex10 Pex13 Pex14 Pex16 Pex3 Pfdn4 Pfdn5 Pfkfb3
Pfn4 Pgam5 Pgbd5 Pgghg Pggt1b Phactr4 Phb1 Phc2 Phf12 Phf14 Phf20 Phf7 Phf8 Phospho1 Phospho2 Pias2 Piezo1 Pigo Pigu Pih1d1 Pih1d2 Pik3ip1 Pik3r3 Pikfyve Pim3
Pink1 Pinx1 Pip4p1 Pip5k1c Pitpnb Pkd2l2 Pkn3 Pla2g12a Pla2g6 Plagl1 Plb1 Plcb3 Pld3 Plekha4 Plekhg2 Plekhg4 Plekhg5 Plekhh3 Plk1 Plod2 Pmpcb Pnisr Pnldc1 Pnmt Pno1
Pnpla1 Podn Podxl2 Pogk Poglut1 Pogz Pold3 Poldip3 Pole3 Pole4 Polg Polq Polr1b Polr1g Polr1h Polr1has Polr2c Polr2e Polr2i Polr2j Polr2m Polr3a Polr3c Polr3e Polr3gl
Polr3h Polrmt Pom121 Pou2f1 Ppard Ppat Ppdpf Ppfibp1 Ppid Ppif Ppig Ppm1a Ppm1g Ppm1h Ppm1j Ppm1l Ppp1ca Ppp1r13l Ppp1r14b Ppp1r21 Ppp1r37 Ppp1r9a Ppp2cb Ppp2r1a Ppp2r3a
Ppp6r3 Pprc1 Ppwd1 Pradc1 Pramel12 Prcc Prdm16 Prdm2 Prdm5 Prepl Prex2 Prg2 Prickle1 Prickle4 Prkag2 Prkar1a Prkci Prkcsh Prkg2 Prmt3 Prmt5 Prmt9 Prodh2 Proser1 Prpf18
Prpf39 Prpf4 Prpf40b Prpf4b Prpsap1 Prr14l Prr19 Prr3 Prrg4 Prss36 Prss42 Prss44 Prx Psen2 Pskh1 Psma1 Psmb3 Psmb5 Psmb7 Psmb8 Psmc1 Psmc2 Psmc3ip Psmc4 Psmc6
Psmd1 Psmd3 Psmd6 Psmd9 Psme3 Psmf1 Psmg2 Psmg3 Psph Psrc1 Ptbp3 Ptcd1 Pten Ptp4a1 Ptpa Ptpdc1 Ptpn14 Ptpn20 Ptpn22 Ptpre Ptprs Ptpru Ptrh2 Pts Pum1
Pum3 Pus10 Pus3 Pusl1 Pxk Pxn Pxylp1 Pygm Qng1 R3hcc1 Rab11a Rab12 Rab23 Rab29 Rab2b Rab32 Rab37 Rab3ip Rab8a Rabggta Rabif Rabl6 Rad1 Rad17 Rad50
Rad51ap1 Rad51d Rad9b Radil Rae1 Rai1 Ralgapa1 Ralgds Ran Rap1b Rap1gap Rap2a Rapgef1 Rapgef2 Rapgef6 Rars1 Rasal2 Rasd1 Rasef Rasgrp3 Rasl2-9 Rbak Rbbp4 Rbbp5 Rbks
Rbl1 Rbm17 Rbm19 Rbm25 Rbm45 Rbm46 Rbm48 Rbmx2 Rbmxl2 Rbp7 Rbpms Rbsn Rbx1 Rcan1 Rcbtb1 Rcbtb2 Rcc1 Rcc1l Rdm1 Retreg2 Rev1 Rex1bd Rexo4 Rfc3 Rffl
Rflnb Rfx3 Rgl2 Rgs20 Rhbdf1 Rhcg Rheb Rhof Rhot1 Rhou Ribc2 Ric1 Rin3 Rint1 Ripor2 Rmdn1 Rmnd5a Rmp64 Rnase4 Rnasek Rnasel Rnf115 Rnf121 Rnf130 Rnf14
Rnf144a Rnf145 Rnf150 Rnf157 Rnf17 Rnf187 Rnf19b Rnf212 Rnf214 Rnf215 Rnf216 Rnf227 Rnf26 Rnf39 Rnf43 Rnf44 Rnf7 Rnft2 Rnpepl1 Ro60 Robo3 Ror1 Rpf1 Rpgr Rpl10
Rpl10l Rpl13a Rpl14 Rpl18 Rpl18a Rpl21 Rpl22 Rpl26 Rpl27 Rpl28 Rpl29 Rpl30 Rpl32 Rpl34 Rpl35a Rpl36 Rpl36a Rpl37a Rpl38 Rpl5 Rpl7 Rpl7l1 Rpl9 Rpl9-ps1 Rplp0
Rpn2 Rpp14 Rpp30 Rps12 Rps14 Rps15 Rps17 Rps18 Rps20 Rps24 Rps26 Rps27a Rps27l Rps29 Rps3a1 Rps6ka5 Rps8 Rptor Rrm1 Rrp1 Rrp8 Rrp9 Rsad1 Rsl24d1 Rspo2
Rsrc1 Rsrc2 Rtl3 Rtl9 Rtn2 Rtn4 Rtn4r Rtp4 Rufy1 Rwdd1 Rxfp3 Rxrb Rybp S100pbp Saal1 Sacm1l Sae1 Samd7 Sar1b Sart3 Satb2 Scaf8 Scara5 Scgb1c1 Scmh1
Scn2a Scn3a Scyl3 Sde2 Sdf4 Sdhaf3 Sdk2 Sec16b Sec22b Sec23ip Sec24a Sec24c Sec61b Sec61bl Sec61g Sec63 Sele Selenom Sema3b Senp1 Senp3 Senp5 Sephs1 Septin11 Septin2
Septin9 Serf1 Serhl Serpinb1a Serpinb5 Serpinh1 Sertad1 Setd1a Setd5 Sf3a3 Sfi1 Sfmbt1 Sfrp4 Sfswap Sfta2 Sgce Sgf29 Sgk1 Sgms1 Sgo1 Sgpp1 Sh2b1 Sh2b2 Sh3bgrl2 Sh3bp5l
Sh3d19 Sh3gl1 Sh3glb1 Sh3rf3 Shank3 Shcbp1 Shisa3 Shld1 Shmt1 Shroom4 Sik1 Sik2 Sike1 Sil1 Sim1 Sinhcaf Ska1 Skp1 Slain2 Slbp Slc15a4 Slc16a11 Slc22a21 Slc25a12 Slc25a15
Slc25a20 Slc25a21 Slc25a22 Slc25a23 Slc25a31 Slc25a32 Slc25a48 Slc29a1 Slc2a4 Slc2a7 Slc30a9 Slc33a1 Slc35a1 Slc35b1 Slc35b2 Slc35e3 Slc36a1 Slc37a1 Slc39a13 Slc39a9 Slc48a1 Slc4a1ap Slc52a3 Slc60a1 Slc60a2b
Slc6a16 Slc7a11 Slc7a2 Slc7a7 Slc8b1 Slc9a1 Slc9a4 Slco3a1 Slmap Slpi Slx4 Slx4ip Smap1 Smarca5 Smarcc2 Smarcd1 Smarce1 Smc1b Smc2 Smc3 Smc6 Smg6 Smim12 Smim15 Smim29
Smim45 Smim8 Smyd3 Snai1 Snapc1 Snapc3 Snhg16 Snrnp200 Snrpa1 Snrpb2 Snrpd1 Snrpe Snx1 Snx12 Snx18 Snx19 Snx30 Snx5 Socs3 Sorbs2 Sox30 Sp9 Spaca1 Spart Spata20
Spata22 Spata31e2 Spata9 Spc24 Spcs2 Spdye4b Specc1 Spesp1 Sphk2 Spin1 Spns1 Spo11 Spop Spta1 Sptlc1 Spty2d1 Srd5a1 Srgap1 Srgap2 Srp19 Srp72 Srp9 Srpk1 Srrd Srrm3
Srrt Ss18 Ssbp1 Ssbp2 Ssbp3 Ssbp4 Ssrp1 St13 St18 St3gal6 St6galnac6 St7 St8sia3 Stag1 Stag3 Stam2 Stat3 Stau1 Steap1 Stk10 Stk11ip Stk31 Stk38l Stk4 Stoml1
Stoml2 Stox2 Stpg2 Strap Strc Stt3b Stx16 Stx4a Stx6 Stxbp3 Stxbp6 Sucla2 Suclg1 Suds3 Sugct Sumo2 Supt4a Supt7l Supv3l1 Surf1 Surf2 Suz12 Svep1 Syce1 Sycp2
Sycp3 Sympk Syne3 Synj2 Synm Sys1 Syt11 Syt5 Syt7 Sytl2 Tab1 Tada3 Taf15 Taf3 Taf5l Taf6 Taf7l Taf9 Tafa2 Tal1 Tamm41 Tanc2 Taok3 Tarbp1 Tardbp
Tars1 Tas1r1 Tasor Tasor2 Tatdn2 Tatdn3 Tbc1d1 Tbc1d10c Tbc1d14 Tbc1d22a Tbc1d7 Tbc1d9b Tbcb Tbcd Tbck Tbkbp1 Tbl1xr1 Tbpl1 Tbrg1 Tbxas1 Tcam1 Tcerg1 Tcf4 Tcfl5 Tchp
Tcl1 Tcp11l2 Tctn1 Tctn3 Tdp1 Tdrd1 Tdrd12 Tdrkh Tecr Tedc1 Telo2 Tenm4 Terb2 Tesc Tex11 Tex12 Tex14 Tex19.1 Tex2 Tex261 Tfb2m Tfeb Tfip11 Tfrc Tgfb2
Tgif1 Tgm2 Thap11 Thap7 Thbs1 Thoc1 Thumpd1 Tia1 Tigd4 Timcc Timm10 Timm22 Timm23 Timm50 Tinf2 Tjp2 Tle2 Tle6 Tlr3 Tlr4 Tlx3 Tm9sf1 Tma16 Tmbim4 Tmbim6
Tmc3 Tmcc1 Tmcc2 Tmco1 Tmed10 Tmed2 Tmed3 Tmed7 Tmed9 Tmem101 Tmem106c Tmem109 Tmem11 Tmem126a Tmem131 Tmem131l Tmem164 Tmem167b Tmem175 Tmem184b Tmem191 Tmem200b Tmem203 Tmem222 Tmem231
Tmem242 Tmem248 Tmem258 Tmem260 Tmem267 Tmem270 Tmem40 Tmem41b Tmem44 Tmem62 Tmem69 Tmem87a Tmem87b Tmem94 Tmem98 Tmprss12 Tmtc2 Tnfaip3 Tnfaip8l2 Tnfrsf22 Tnfrsf9 Tnfsf18 Tnk2 Tnpo3 Tnrc18
Tns1 Tns3 Tom1l2 Tomm22 Tomt Top1mt Top6bl Topbp1 Tor2a Tox4 Tpd52l2 Tpgs2 Tpp2 Tpra1 Trabd2b Traf5 Traf6 Tram1 Trank1 Trappc10 Trappc2l Trappc3 Trappc3l Trappc5 Trav12-2
Trav13-2 Trim2 Trim28 Trim34a Trim41 Trim44 Trim46 Trim69 Trim80 Trip10 Trip12 Trip4 Trmt1 Trmt44 Trnt1 Trp53 Trp53rkb Trpm8 Trrap Trub2 Tsc22d1 Tsen54 Tsfm Tsga10 Tsn
Tsnax Tsr2 Ttc19 Ttc21b Ttc24 Ttc32 Ttc5 Ttll11 Ttn Tubgcp4 Txlnb Txn2 Txndc15 Txndc17 Txnip Txnl4b Tysnd1 Tyw5 U2surp Uba5 Ubald1 Ubc Ube2b Ube2d3 Ube2i
Ube2j1 Ube2l6 Ube2q1 Ube2ql1 Ube2s Ube2v2 Ube2z Ube3d Ubox5 Ubp1 Ubr4 Uchl3 Uchl5 Ugt1a6a Ugt1a6b Uhrf2 Unc5b Upf2 Upp1 Uqcc2 Uqcc3 Uqcc6 Uqcrh Urb2 Urod
Usf1 Ush1g Usp12 Usp14 Usp16 Usp28 Usp3 Usp33 Usp35 Usp37 Usp38 Usp6nl Uspl1 Utp6 Vamp4 Vamp8 Vcam1 Vcf2 Vegfa Vegfd Vgll4 Vhl Vmn1r215 Vmp1 Vps13d
Vps16 Vps18 Vps28 Vps29 Vps36 Vps37b Vps37d Vps4a Vps51 Vps52 Vps53 Vps72 Vsig10 Vsir Vsnl1 Vta1 Vti1a Vti1b Vwf Wars1 Washc1 Washc2 Wbp11 Wbp4 Wdcp
Wdfy1 Wdfy2 Wdr11 Wdr12 Wdr24 Wdr25 Wdr36 Wdr38 Wdr41 Wdr45 Wdr70 Wdr75 Wdr77 Wdr83 Wdr83os Whr1 Wiz Wrap53 Wscd2 Wwc2 Wwox Xkr6 Xndc1 Xntrpc Xpnpep1
Xpnpep3 Xrn1 Xrra1 Xtbd1 Xylt1 Xylt2 Yars1 Yipf2 Yjefn3 Yju2 Ylpm1 Ythdf2 Yy2 Zap70 Zbtb20 Zbtb21 Zbtb32 Zbtb33 Zbtb34 Zbtb40 Zbtb44 Zbtb45 Zbtb7b Zbtb8b Zbtb8os
Zc3h12a Zc3h4 Zc3h7a Zc3h7b Zcchc14 Zcchc4 Zcchc7 Zcwpw1 Zdhhc14 Zdhhc6 Zeb1 Zeb2 Zfand6 Zfp101 Zfp105 Zfp111 Zfp142 Zfp148 Zfp212 Zfp280d Zfp287 Zfp292 Zfp334 Zfp341 Zfp35
Zfp36l1 Zfp385b Zfp398 Zfp408 Zfp41 Zfp422 Zfp438 Zfp451 Zfp472 Zfp518a Zfp524 Zfp558 Zfp560 Zfp606 Zfp608 Zfp609 Zfp617 Zfp618 Zfp62 Zfp623 Zfp629 Zfp638 Zfp655 Zfp661 Zfp663
Zfp672 Zfp707 Zfp719 Zfp729a Zfp729b Zfp738 Zfp74 Zfp759 Zfp764l1 Zfp768 Zfp777 Zfp787 Zfp800 Zfp839 Zfp872 Zfp882 Zfp91 Zfp953 Zfp956 Zfp958 Zfp961 Zfp988 Zfp991 Zfpl1 Zfpm1
Zfyve16 Zkscan1 Zkscan16 Zkscan4 Zkscan8 Zmat3 Zmiz1 Zmpste24 Zmym4 Zmym5 Zmym6 Zmynd11 Zmynd8 Znhit3 Znhit6 Zp3 Zpbp Zpbp2 Zpr1 Zranb1 Zranb2 Zrsr2-ps1 Zscan12 Zscan22 Zscan25
Zscan26 Zscan29 Zscan5b Zswim6

Transcription factor: Sumo1 (small ubiquitin-like modifier 1)
